GO term: dITP diphosphatase activity
Species: Gallus gallus
Database: Gene Ontology annotations
Description: Catalysis of the reaction: dITP + H2O = dIMP + H+ + diphosphate.
Identifier: GO:0035870
Synonyms: 2'-deoxyinosine-5'-triphosphate pyrophosphohydrolase activity; deoxyinosine triphosphate pyrophosphatase activity; dITP pyrophosphatase activity
Parent terms: is a nucleoside triphosphate diphosphatase activity
Aspect: molecular function
Evidence codes: IBA biological aspect of ancestor; IEA electronic annotation

Genes annotated directly (1):
- ITPA (inosine triphosphatase): enables, IBA; IEA
